# chemical compound accumulation: abnormal (alpha-amino acid) (part 7 of 7)

Organism: Saccharomyces cerevisiae S288C
Source: Saccharomyces Genome Database phenotype annotations

Genes whose perturbation gives this phenotype, continued:
- YLR434C: null, systematic mutation set, Significantly altered free amino acid profile (X^2- test p < 0.01) PMID:27693354
- PMT6: null, systematic mutation set, Significantly altered free amino acid profile (X^2- test p < 0.01) PMID:27693354
- SUV3: null, systematic mutation set, Significantly altered free amino acid profile (X^2- test p < 0.01) PMID:27693354
- CTR9: null, systematic mutation set, Significantly altered free amino acid profile (X^2- test adjusted p < 0.01), showing 2 simultaneous  PMID:27693354
- NPP1: null, systematic mutation set, Significantly altered free amino acid profile (X^2- test p < 0.01) PMID:27693354
- VRP1 (Vrp1p): null, systematic mutation set, Significantly altered free amino acid profile (X^2- test p < 0.01) PMID:27693354
- YER076C: null, systematic mutation set, Significantly altered free amino acid profile (X^2- test p < 0.01), showing 1 simultaneous amino aci PMID:27693354
- SNF2 (SWI/SNF catalytic subunit SNF2): null, systematic mutation set, Significantly altered free amino acid profile (X^2- test adjusted p < 0.01), showing 6 simultaneous  PMID:27693354
- SAP190: null, systematic mutation set, Significantly altered free amino acid profile (X^2- test p < 0.01), showing 1 simultaneous amino aci PMID:27693354
- PRO1: null, systematic mutation set, Significantly altered free amino acid profile (X^2- test adjusted p < 0.01), showing 3 simultaneous  PMID:27693354
- MRPL16 (mitochondrial 54S ribosomal protein uL16m MRPL16): null, systematic mutation set, Significantly altered free amino acid profile (X^2- test adjusted p < 0.01), showing 3 simultaneous  PMID:27693354
- ATG31: null, systematic mutation set, Significantly altered free amino acid profile (X^2- test p < 0.01) PMID:27693354
- TRM1: null, systematic mutation set, Significantly altered free amino acid profile (X^2- test p < 0.01), showing 1 simultaneous amino aci PMID:27693354
- MST1: null, systematic mutation set, Significantly altered free amino acid profile (X^2- test p < 0.01), showing 1 simultaneous amino aci PMID:27693354
- PDR15: null, systematic mutation set, Significantly altered free amino acid profile (X^2- test p < 0.01), showing 1 simultaneous amino aci PMID:27693354
- ASH1: null, systematic mutation set, Significantly altered free amino acid profile (X^2- test p < 0.01), showing 1 simultaneous amino aci PMID:27693354
- PPA2: null, systematic mutation set, Significantly altered free amino acid profile (X^2- test p < 0.01), showing 1 simultaneous amino aci PMID:27693354
- ATP23: null, systematic mutation set, Significantly altered free amino acid profile (X^2- test adjusted p < 0.01), showing 3 simultaneous  PMID:27693354
- HAP2: null, systematic mutation set, Significantly altered free amino acid profile (X^2- test adjusted p < 0.01), showing 2 simultaneous  PMID:27693354
- PHO23: null, systematic mutation set, Significantly altered free amino acid profile (X^2- test p < 0.01) PMID:27693354
- AIM11: null, systematic mutation set, Significantly altered free amino acid profile (X^2- test p < 0.01) PMID:27693354
- YNL046W: null, systematic mutation set, Significantly altered free amino acid profile (X^2- test p < 0.01) PMID:27693354
- YOR376W: null, systematic mutation set, Significantly altered free amino acid profile (X^2- test p < 0.01) PMID:27693354
- FSF1: null, systematic mutation set, Significantly altered free amino acid profile (X^2- test adjusted p < 0.01), showing 3 simultaneous  PMID:27693354
- YDR524C-B: null, systematic mutation set, Significantly altered free amino acid profile (X^2- test adjusted p < 0.01), showing 8 simultaneous  PMID:27693354
- SPC2: null, systematic mutation set, Significantly altered free amino acid profile (X^2- test adjusted p < 0.01), showing 5 simultaneous  PMID:27693354
- PTC6: null, systematic mutation set, Significantly altered free amino acid profile (X^2- test adjusted p < 0.01), showing 3 simultaneous  PMID:27693354
- YLR366W: null, systematic mutation set, Significantly altered free amino acid profile (X^2- test p < 0.01), showing 1 simultaneous amino aci PMID:27693354
- SAP4: null, systematic mutation set, Significantly altered free amino acid profile (X^2- test p < 0.01), showing 1 simultaneous amino aci PMID:27693354
- YDR431W: null, systematic mutation set, Significantly altered free amino acid profile (X^2- test p < 0.01) PMID:27693354
- GCN4: null, systematic mutation set, Significantly altered free amino acid profile (X^2- test p < 0.01), showing 1 simultaneous amino aci PMID:27693354
- LEM3 (Lem3p): null, systematic mutation set, Significantly altered free amino acid profile (X^2- test p < 0.01) PMID:27693354
- FUI1: null, systematic mutation set, Significantly altered free amino acid profile (X^2- test adjusted p < 0.01), showing 7 simultaneous  PMID:27693354
- ICE2: null, systematic mutation set, Significantly altered free amino acid profile (X^2- test p < 0.01) PMID:27693354
- LOS1: null, systematic mutation set, Significantly altered free amino acid profile (X^2- test p < 0.01), showing 1 simultaneous amino aci PMID:27693354
- GTO3: null, systematic mutation set, Significantly altered free amino acid profile (X^2- test p < 0.01), showing 1 simultaneous amino aci PMID:27693354
- SAM37: null, systematic mutation set, Significantly altered free amino acid profile (X^2- test adjusted p < 0.01), showing 2 simultaneous  PMID:27693354
- WHI3: null, systematic mutation set, Significantly altered free amino acid profile (X^2- test p < 0.01) PMID:27693354
- TPO3: null, systematic mutation set, Significantly altered free amino acid profile (X^2- test adjusted p < 0.01), showing 2 simultaneous  PMID:27693354
- RTK1: null, systematic mutation set, Significantly altered free amino acid profile (X^2- test p < 0.01) PMID:27693354
- MRPL23: null, systematic mutation set, Significantly altered free amino acid profile (X^2- test p < 0.01) PMID:27693354
- BUD14: null, systematic mutation set, Significantly altered free amino acid profile (X^2- test adjusted p < 0.01), showing 3 simultaneous  PMID:27693354
- CCM1: null, systematic mutation set, Significantly altered free amino acid profile (X^2- test p < 0.01) PMID:27693354
- YLR264C-A: null, systematic mutation set, Significantly altered free amino acid profile (X^2- test p < 0.01) PMID:27693354
- OSM1: null, systematic mutation set, Significantly altered free amino acid profile (X^2- test p < 0.01) PMID:27693354
- MRPL40: null, systematic mutation set, Significantly altered free amino acid profile (X^2- test p < 0.01) PMID:27693354
- IKI3: null, systematic mutation set, Significantly altered free amino acid profile (X^2- test adjusted p < 0.01), showing 2 simultaneous  PMID:27693354
- YAR1: null, systematic mutation set, Significantly altered free amino acid profile (X^2- test adjusted p < 0.01), showing 2 simultaneous  PMID:27693354
- NUM1: null, systematic mutation set, Significantly altered free amino acid profile (X^2- test adjusted p < 0.01), showing 3 simultaneous  PMID:27693354
- DFP4: null, systematic mutation set, Significantly altered free amino acid profile (X^2- test p < 0.01) PMID:27693354
- YKL147C: null, systematic mutation set, Significantly altered free amino acid profile (X^2- test p < 0.01), showing 1 simultaneous amino aci PMID:27693354
- ELP3: null, systematic mutation set, Significantly altered free amino acid profile (X^2- test p < 0.01), showing 1 simultaneous amino aci PMID:27693354
- NKP1: null, systematic mutation set, Significantly altered free amino acid profile (X^2- test p < 0.01) PMID:27693354
- RPA49: null, systematic mutation set, Significantly altered free amino acid profile (X^2- test p < 0.01) PMID:27693354
- MRP20: null, systematic mutation set, Significantly altered free amino acid profile (X^2- test p < 0.01) PMID:27693354
- RPS19B: null, systematic mutation set, Significantly altered free amino acid profile (X^2- test p < 0.01) PMID:27693354
- YAP7: null, systematic mutation set, Significantly altered free amino acid profile (X^2- test p < 0.01) PMID:27693354
- SPO74: null, systematic mutation set, Significantly altered free amino acid profile (X^2- test p < 0.01) PMID:27693354
- MFA1: null, systematic mutation set, Significantly altered free amino acid profile (X^2- test p < 0.01) PMID:27693354
- YPL108W: null, systematic mutation set, Significantly altered free amino acid profile (X^2- test p < 0.01) PMID:27693354
- AAG1: null, systematic mutation set, Significantly altered free amino acid profile (X^2- test p < 0.01) PMID:27693354
- RNR1: null, systematic mutation set, Significantly altered free amino acid profile (X^2- test adjusted p < 0.01), showing 5 simultaneous  PMID:27693354
- AEP3: null, systematic mutation set, Significantly altered free amino acid profile (X^2- test p < 0.01), showing 1 simultaneous amino aci PMID:27693354
- GET1 (GET complex subunit GET1): null, systematic mutation set, Significantly altered free amino acid profile (X^2- test adjusted p < 0.01), showing 3 simultaneous  PMID:27693354
- HTL1: null, systematic mutation set, Significantly altered free amino acid profile (X^2- test adjusted p < 0.01), showing 5 simultaneous  PMID:27693354
- HOS4: null, systematic mutation set, Significantly altered free amino acid profile (X^2- test p < 0.01), showing 1 simultaneous amino aci PMID:27693354
- TOM1: null, systematic mutation set, Significantly altered free amino acid profile (X^2- test p < 0.01), showing 1 simultaneous amino aci PMID:27693354
- CSA1: null, systematic mutation set, Significantly altered free amino acid profile (X^2- test p < 0.01) PMID:27693354
- SOL3: null, systematic mutation set, Significantly altered free amino acid profile (X^2- test adjusted p < 0.01), showing 2 simultaneous  PMID:27693354
- SNF8: null, systematic mutation set, Significantly altered free amino acid profile (X^2- test p < 0.01), showing 1 simultaneous amino aci PMID:27693354
- HEM25: null, systematic mutation set, Significantly altered free amino acid profile (X^2- test adjusted p < 0.01), showing 4 simultaneous  PMID:27693354
- GEA1: null, systematic mutation set, Significantly altered free amino acid profile (X^2- test adjusted p < 0.01), showing 2 simultaneous  PMID:27693354
- PHO2: null, systematic mutation set, Significantly altered free amino acid profile (X^2- test adjusted p < 0.01), showing 4 simultaneous  PMID:27693354
- YBL071C-B: null, systematic mutation set, Significantly altered free amino acid profile (X^2- test p < 0.01), showing 1 simultaneous amino aci PMID:27693354
- IMG2: null, systematic mutation set, Significantly altered free amino acid profile (X^2- test p < 0.01), showing 1 simultaneous amino aci PMID:27693354
- YLR111W: null, systematic mutation set, Significantly altered free amino acid profile (X^2- test p < 0.01), showing 1 simultaneous amino aci PMID:27693354
- VPS35: null, systematic mutation set, Significantly altered free amino acid profile (X^2- test adjusted p < 0.01), showing 5 simultaneous  PMID:27693354
- ALB1: null, systematic mutation set, Significantly altered free amino acid profile (X^2- test p < 0.01), showing 1 simultaneous amino aci PMID:27693354
- SUM1: null, systematic mutation set, Significantly altered free amino acid profile (X^2- test adjusted p < 0.01), showing 2 simultaneous  PMID:27693354
- RPL42A: null, systematic mutation set, Significantly altered free amino acid profile (X^2- test p < 0.01), showing 1 simultaneous amino aci PMID:27693354
- GSH2: null, systematic mutation set, Significantly altered free amino acid profile (X^2- test adjusted p < 0.01), showing 10 simultaneous PMID:27693354
- PCP1: null, systematic mutation set, Significantly altered free amino acid profile (X^2- test adjusted p < 0.01), showing 4 simultaneous  PMID:27693354
- YPR071W: null, systematic mutation set, Significantly altered free amino acid profile (X^2- test adjusted p < 0.01), showing 2 simultaneous  PMID:27693354
- YHR050W-A: null, systematic mutation set, Significantly altered free amino acid profile (X^2- test p < 0.01) PMID:27693354
- YLR123C: null, systematic mutation set, Significantly altered free amino acid profile (X^2- test p < 0.01) PMID:27693354
- RPA34: null, systematic mutation set, Significantly altered free amino acid profile (X^2- test p < 0.01), showing 1 simultaneous amino aci PMID:27693354
- YHR112C: null, systematic mutation set, Significantly altered free amino acid profile (X^2- test p < 0.01) PMID:27693354
- YMR173W-A: null, systematic mutation set, Significantly altered free amino acid profile (X^2- test adjusted p < 0.01), showing 2 simultaneous  PMID:27693354
- BMH1: null, systematic mutation set, Significantly altered free amino acid profile (X^2- test adjusted p < 0.01), showing 2 simultaneous  PMID:27693354
- UIP5: null, systematic mutation set, Significantly altered free amino acid profile (X^2- test p < 0.01), showing 1 simultaneous amino aci PMID:27693354
- ATP19: null, systematic mutation set, Significantly altered free amino acid profile (X^2- test p < 0.01), showing 1 simultaneous amino aci PMID:27693354
- RTG2: null, systematic mutation set, Significantly altered free amino acid profile (X^2- test adjusted p < 0.01), showing 14 simultaneous PMID:27693354
- GAT1: null, systematic mutation set, Significantly altered free amino acid profile (X^2- test p < 0.01), showing 1 simultaneous amino aci PMID:27693354
- DSS1: null, systematic mutation set, Significantly altered free amino acid profile (X^2- test p < 0.01), showing 1 simultaneous amino aci PMID:27693354
- LSM7: null, systematic mutation set, Significantly altered free amino acid profile (X^2- test adjusted p < 0.01), showing 2 simultaneous  PMID:27693354
- PFA3: null, systematic mutation set, Significantly altered free amino acid profile (X^2- test p < 0.01), showing 1 simultaneous amino aci PMID:27693354
- DFG5: null, systematic mutation set, Significantly altered free amino acid profile (X^2- test adjusted p < 0.01), showing 2 simultaneous  PMID:27693354
- PDA1: null, systematic mutation set, Significantly altered free amino acid profile (X^2- test adjusted p < 0.01), showing 11 simultaneous PMID:27693354
- MCY1: null, systematic mutation set, Significantly altered free amino acid profile (X^2- test p < 0.01) PMID:27693354
- YDL172C: null, systematic mutation set, Significantly altered free amino acid profile (X^2- test adjusted p < 0.01), showing 2 simultaneous  PMID:27693354
- YDR514C: null, systematic mutation set, Significantly altered free amino acid profile (X^2- test p < 0.01), showing 1 simultaneous amino aci PMID:27693354
- FLX1: null, systematic mutation set, Significantly altered free amino acid profile (X^2- test adjusted p < 0.01), showing 8 simultaneous  PMID:27693354
- MRPL33: null, systematic mutation set, Significantly altered free amino acid profile (X^2- test p < 0.01) PMID:27693354
- YDL009C: null, systematic mutation set, Significantly altered free amino acid profile (X^2- test p < 0.01), showing 1 simultaneous amino aci PMID:27693354
- IKI1: null, systematic mutation set, Significantly altered free amino acid profile (X^2- test adjusted p < 0.01), showing 4 simultaneous  PMID:27693354
- MNN10: null, systematic mutation set, Significantly altered free amino acid profile (X^2- test p < 0.01) PMID:27693354
- RPA14 (DNA-directed RNA polymerase I subunit RPA14): null, systematic mutation set, Significantly altered free amino acid profile (X^2- test p < 0.01) PMID:27693354
- CLG1 (Clg1p): null, systematic mutation set, Significantly altered free amino acid profile (X^2- test p < 0.01) PMID:27693354
- IBD2: null, systematic mutation set, Significantly altered free amino acid profile (X^2- test p < 0.01) PMID:27693354
- PHO80: null, systematic mutation set, Significantly altered free amino acid profile (X^2- test adjusted p < 0.01), showing 5 simultaneous  PMID:27693354
- MIR1: null, systematic mutation set, Significantly altered free amino acid profile (X^2- test p < 0.01), showing 1 simultaneous amino aci PMID:27693354
- ATP5: null, systematic mutation set, Significantly altered free amino acid profile (X^2- test p < 0.01), showing 1 simultaneous amino aci PMID:27693354
- MRPL10: null, systematic mutation set, Significantly altered free amino acid profile (X^2- test adjusted p < 0.01), showing 3 simultaneous  PMID:27693354
- BRE5: null, systematic mutation set, Significantly altered free amino acid profile (X^2- test adjusted p < 0.01), showing 9 simultaneous  PMID:27693354
- DID2: null, systematic mutation set, Significantly altered free amino acid profile (X^2- test p < 0.01) PMID:27693354
- YBR071W: null, systematic mutation set, Significantly altered free amino acid profile (X^2- test p < 0.01), showing 1 simultaneous amino aci PMID:27693354
- NOP12: null, systematic mutation set, Significantly altered free amino acid profile (X^2- test adjusted p < 0.01), showing 2 simultaneous  PMID:27693354
- RAM1: null, systematic mutation set, Significantly altered free amino acid profile (X^2- test p < 0.01), showing 1 simultaneous amino aci PMID:27693354
- SCS7: null, systematic mutation set, Significantly altered free amino acid profile (X^2- test p < 0.01) PMID:27693354
- RPS10B: null, systematic mutation set, Significantly altered free amino acid profile (X^2- test p < 0.01) PMID:27693354
- SAP155: null, systematic mutation set, Significantly altered free amino acid profile (X^2- test adjusted p < 0.01), showing 3 simultaneous  PMID:27693354
- NRT1: null, systematic mutation set, Significantly altered free amino acid profile (X^2- test p < 0.01), showing 1 simultaneous amino aci PMID:27693354
- YLL044W: null, systematic mutation set, Significantly altered free amino acid profile (X^2- test p < 0.01), showing 1 simultaneous amino aci PMID:27693354
- BST1: null, systematic mutation set, Significantly altered free amino acid profile (X^2- test p < 0.01) PMID:27693354
- BNA5: null, systematic mutation set, Significantly altered free amino acid profile (X^2- test adjusted p < 0.01), showing 2 simultaneous  PMID:27693354
- ADH5: null, systematic mutation set, Significantly altered free amino acid profile (X^2- test adjusted p < 0.01), showing 3 simultaneous  PMID:27693354
- ARF1 (Arf family GTPase ARF1): null, systematic mutation set, Significantly altered free amino acid profile (X^2- test p < 0.01), showing 1 simultaneous amino aci PMID:27693354
- PAR32: null, systematic mutation set, Significantly altered free amino acid profile (X^2- test p < 0.01), showing 1 simultaneous amino aci PMID:27693354
- YPT10: null, systematic mutation set, Significantly altered free amino acid profile (X^2- test adjusted p < 0.01), showing 5 simultaneous  PMID:27693354
- NUP84: null, systematic mutation set, Significantly altered free amino acid profile (X^2- test p < 0.01) PMID:27693354
- SEC28: null, systematic mutation set, Significantly altered free amino acid profile (X^2- test p < 0.01) PMID:27693354
- YNL226W: null, systematic mutation set, Significantly altered free amino acid profile (X^2- test adjusted p < 0.01), showing 5 simultaneous  PMID:27693354
- SIF2: null, systematic mutation set, Significantly altered free amino acid profile (X^2- test p < 0.01) PMID:27693354
- RPL36B: null, systematic mutation set, Significantly altered free amino acid profile (X^2- test adjusted p < 0.01), showing 3 simultaneous  PMID:27693354
- TRM9: null, systematic mutation set, Significantly altered free amino acid profile (X^2- test adjusted p < 0.01), showing 2 simultaneous  PMID:27693354
- RAD7: null, systematic mutation set, Significantly altered free amino acid profile (X^2- test p < 0.01), showing 1 simultaneous amino aci PMID:27693354
- SLM2: null, systematic mutation set, Significantly altered free amino acid profile (X^2- test p < 0.01) PMID:27693354
- TOM70: null, systematic mutation set, Significantly altered free amino acid profile (X^2- test p < 0.01), showing 1 simultaneous amino aci PMID:27693354
- HKR1: null, systematic mutation set, Significantly altered free amino acid profile (X^2- test p < 0.01), showing 1 simultaneous amino aci PMID:27693354
- FIG4: null, systematic mutation set, Significantly altered free amino acid profile (X^2- test adjusted p < 0.01), showing 3 simultaneous  PMID:27693354
- RPL35B: null, systematic mutation set, Significantly altered free amino acid profile (X^2- test p < 0.01) PMID:27693354
- SFP1: null, systematic mutation set, Significantly altered free amino acid profile (X^2- test adjusted p < 0.01), showing 3 simultaneous  PMID:27693354
- YKE2: null, systematic mutation set, Significantly altered free amino acid profile (X^2- test adjusted p < 0.01), showing 4 simultaneous  PMID:27693354
- CGI121: null, systematic mutation set, Significantly altered free amino acid profile (X^2- test adjusted p < 0.01), showing 2 simultaneous  PMID:27693354
- YBR284W: null, systematic mutation set, Significantly altered free amino acid profile (X^2- test adjusted p < 0.01), showing 3 simultaneous  PMID:27693354
- RSM23: null, systematic mutation set, Significantly altered free amino acid profile (X^2- test p < 0.01), showing 1 simultaneous amino aci PMID:27693354
- MAL32: null, systematic mutation set, Significantly altered free amino acid profile (X^2- test adjusted p < 0.01), showing 3 simultaneous  PMID:27693354
- MSC7 (meiotic recombination directing protein): null, systematic mutation set, Significantly altered free amino acid profile (X^2- test adjusted p < 0.01), showing 2 simultaneous  PMID:27693354
- YNL296W: null, systematic mutation set, Significantly altered free amino acid profile (X^2- test p < 0.01) PMID:27693354
- ISW1: null, systematic mutation set, Significantly altered free amino acid profile (X^2- test adjusted p < 0.01), showing 2 simultaneous  PMID:27693354
- HIT1: null, systematic mutation set, Significantly altered free amino acid profile (X^2- test adjusted p < 0.01), showing 2 simultaneous  PMID:27693354
- RCH1: null, systematic mutation set, Significantly altered free amino acid profile (X^2- test adjusted p < 0.01), showing 2 simultaneous  PMID:27693354
- PUS7: null, systematic mutation set, Significantly altered free amino acid profile (X^2- test p < 0.01), showing 1 simultaneous amino aci PMID:27693354
- HIR1: null, systematic mutation set, Significantly altered free amino acid profile (X^2- test p < 0.01), showing 1 simultaneous amino aci PMID:27693354
- GUP1: null, systematic mutation set, Significantly altered free amino acid profile (X^2- test adjusted p < 0.01), showing 3 simultaneous  PMID:27693354
- SIR1: null, systematic mutation set, Significantly altered free amino acid profile (X^2- test p < 0.01) PMID:27693354
- HSL7: null, systematic mutation set, Significantly altered free amino acid profile (X^2- test p < 0.01), showing 1 simultaneous amino aci PMID:27693354
- SRN2: null, systematic mutation set, Significantly altered free amino acid profile (X^2- test p < 0.01) PMID:27693354
- FUS3: null, systematic mutation set, Significantly altered free amino acid profile (X^2- test p < 0.01) PMID:27693354
- PUF6: null, systematic mutation set, Significantly altered free amino acid profile (X^2- test adjusted p < 0.01), showing 4 simultaneous  PMID:27693354
- ALD6: null, systematic mutation set, Significantly altered free amino acid profile (X^2- test adjusted p < 0.01), showing 4 simultaneous  PMID:27693354
- YLR171W: null, systematic mutation set, Significantly altered free amino acid profile (X^2- test p < 0.01) PMID:27693354
- APQ12 (Apq12p): null, systematic mutation set, Significantly altered free amino acid profile (X^2- test adjusted p < 0.01), showing 2 simultaneous  PMID:27693354
- NAT1: null, systematic mutation set, Significantly altered free amino acid profile (X^2- test p < 0.01), showing 1 simultaneous amino aci PMID:27693354
- MSH5: null, systematic mutation set, Significantly altered free amino acid profile (X^2- test adjusted p < 0.01), showing 2 simultaneous  PMID:27693354
- YLR282C: null, systematic mutation set, Significantly altered free amino acid profile (X^2- test p < 0.01), showing 1 simultaneous amino aci PMID:27693354
- ZEO1: null, systematic mutation set, Significantly altered free amino acid profile (X^2- test p < 0.01) PMID:27693354
- HXT17: null, systematic mutation set, Significantly altered free amino acid profile (X^2- test p < 0.01) PMID:27693354
- RPL23A: null, systematic mutation set, Significantly altered free amino acid profile (X^2- test adjusted p < 0.01), showing 3 simultaneous  PMID:27693354
- FYV7: null, systematic mutation set, Significantly altered free amino acid profile (X^2- test p < 0.01), showing 1 simultaneous amino aci PMID:27693354
- RPL13B: null, systematic mutation set, Significantly altered free amino acid profile (X^2- test adjusted p < 0.01), showing 6 simultaneous  PMID:27693354
- LCB5: null, systematic mutation set, Significantly altered free amino acid profile (X^2- test p < 0.01) PMID:27693354
- OAC1: null, systematic mutation set, Significantly altered free amino acid profile (X^2- test adjusted p < 0.01), showing 6 simultaneous  PMID:27693354
- YLR334C: null, systematic mutation set, Significantly altered free amino acid profile (X^2- test p < 0.01), showing 1 simultaneous amino aci PMID:27693354
- CLB5: null, systematic mutation set, Significantly altered free amino acid profile (X^2- test p < 0.01) PMID:27693354
- EMP24: null, systematic mutation set, Significantly altered free amino acid profile (X^2- test adjusted p < 0.01), showing 4 simultaneous  PMID:27693354
- YNL235C: null, systematic mutation set, Significantly altered free amino acid profile (X^2- test adjusted p < 0.01), showing 2 simultaneous  PMID:27693354
- SLX5: null, systematic mutation set, Significantly altered free amino acid profile (X^2- test p < 0.01), showing 1 simultaneous amino aci PMID:27693354
- PMT5: null, systematic mutation set, Significantly altered free amino acid profile (X^2- test p < 0.01) PMID:27693354
- RPL1A: null, systematic mutation set, Significantly altered free amino acid profile (X^2- test p < 0.01), showing 1 simultaneous amino aci PMID:27693354
- MEH1: null, systematic mutation set, Significantly altered free amino acid profile (X^2- test adjusted p < 0.01), showing 7 simultaneous  PMID:27693354
- VPS60 (Vps60p): null, systematic mutation set, Significantly altered free amino acid profile (X^2- test p < 0.01) PMID:27693354
- TOM5: null, systematic mutation set, Significantly altered free amino acid profile (X^2- test adjusted p < 0.01), showing 2 simultaneous  PMID:27693354
- CAR1: null, systematic mutation set, Significantly altered free amino acid profile (X^2- test p < 0.01), showing 1 simultaneous amino aci PMID:27693354
- OPI7: null, systematic mutation set, Significantly altered free amino acid profile (X^2- test p < 0.01) PMID:27693354
- MMS22: null, systematic mutation set, Significantly altered free amino acid profile (X^2- test adjusted p < 0.01), showing 2 simultaneous  PMID:27693354
- IES1: null, systematic mutation set, Significantly altered free amino acid profile (X^2- test p < 0.01) PMID:27693354
- UBC7: null, systematic mutation set, Significantly altered free amino acid profile (X^2- test p < 0.01) PMID:27693354
- MSE1 (glutamate--tRNA ligase MSE1): null, systematic mutation set, Significantly altered free amino acid profile (X^2- test adjusted p < 0.01), showing 3 simultaneous  PMID:27693354
- FYV4: null, systematic mutation set, Significantly altered free amino acid profile (X^2- test adjusted p < 0.01), showing 2 simultaneous  PMID:27693354
- CTI6 (Cti6p): null, systematic mutation set, Significantly altered free amino acid profile (X^2- test p < 0.01) PMID:27693354
- MON1: null, systematic mutation set, Significantly altered free amino acid profile (X^2- test adjusted p < 0.01), showing 6 simultaneous  PMID:27693354
- MSS116: null, systematic mutation set, Significantly altered free amino acid profile (X^2- test adjusted p < 0.01), showing 3 simultaneous  PMID:27693354
- PET309: null, systematic mutation set, Significantly altered free amino acid profile (X^2- test p < 0.01), showing 1 simultaneous amino aci PMID:27693354
- SKI7: null, systematic mutation set, Significantly altered free amino acid profile (X^2- test p < 0.01) PMID:27693354
- ELO3: null, systematic mutation set, Significantly altered free amino acid profile (X^2- test p < 0.01) PMID:27693354
- SNT309: null, systematic mutation set, Significantly altered free amino acid profile (X^2- test adjusted p < 0.01), showing 2 simultaneous  PMID:27693354
- PBS2: null, systematic mutation set, Significantly altered free amino acid profile (X^2- test adjusted p < 0.01), showing 2 simultaneous  PMID:27693354
- GAP1: null, systematic mutation set, Significantly altered free amino acid profile (X^2- test p < 0.01), showing 1 simultaneous amino aci PMID:27693354
- SPO23: null, systematic mutation set, Significantly altered free amino acid profile (X^2- test p < 0.01) PMID:27693354
- USV1: null, systematic mutation set, Significantly altered free amino acid profile (X^2- test adjusted p < 0.01), showing 2 simultaneous  PMID:27693354
- THI3: null, systematic mutation set, Significantly altered free amino acid profile (X^2- test p < 0.01), showing 1 simultaneous amino aci PMID:27693354
- RIM1: null, systematic mutation set, Significantly altered free amino acid profile (X^2- test adjusted p < 0.01), showing 4 simultaneous  PMID:27693354
- MYG1: null, systematic mutation set, Significantly altered free amino acid profile (X^2- test p < 0.01) PMID:27693354
- KTR4: null, systematic mutation set, Significantly altered free amino acid profile (X^2- test adjusted p < 0.01), showing 7 simultaneous  PMID:27693354
- SSU1: null, systematic mutation set, Significantly altered free amino acid profile (X^2- test adjusted p < 0.01), showing 2 simultaneous  PMID:27693354
- HFA1: null, systematic mutation set, Significantly altered free amino acid profile (X^2- test adjusted p < 0.01), showing 13 simultaneous PMID:27693354
- OPT1: null, systematic mutation set, Significantly altered free amino acid profile (X^2- test p < 0.01) PMID:27693354

Parent terms: is a chemical compound accumulation: abnormal
